# Ganglioside GM2 (d18:0/18:1(9Z))

Organism: Homo sapiens
Source: Harmonizome dataset HMDB Metabolites of Enzymes
Set type: metabolite
Association: protein-metabolite associations by manual literature curation
Measurement: association by literature curation

Genes (44):
GLTP GBGT1 PIGM CPTP PIGG PIGB PIGT PIGC B3GALT5 ST3GAL5 PIGN LBP PLEKHA8 CD1D GLTPD2 GPAA1 PIGF PIGW PIGQ PIGY PIGH B3GNT5 NEU3 PIGO B4GALNT1
CD1E PIGX NPC2 PIGZ PIGS PIGA ST8SIA1 PIGV CD1C PIGP GM2A CD1B B3GALT4 GBA2 CD1A PIGK PIGL PLEKHA8P1 PIGU

Link: http://www.hmdb.ca/metabolites/HMDB11899
